Organism: Homo sapiens
Source: miEAA, NPInter mature

microRNAs (1):
- hsa-miR-132-3p

microRNA set: MUC13
